Regulator: Elk1 (ETS transcription factor ELK1)
Species: Mus musculus
Database: RegNetwork

Targets (22):
- Birc2 (baculoviral IAP repeat-containing 2)
- Birc3 (baculoviral IAP repeat-containing 3)
- Ccnd1 (cyclin D1)
- Ccnd2 (cyclin D2)
- Ccnd3 (cyclin D3)
- Egr1 (early growth response 1)
- Fos (Fos proto-oncogene, AP-1 transcription factor subunit)
- Mapk1 (mitogen-activated protein kinase 1)
- Mapk10 (mitogen-activated protein kinase 10)
- Mapk11 (mitogen-activated protein kinase 11)
- Mapk12 (mitogen-activated protein kinase 12)
- Mapk13 (mitogen-activated protein kinase 13)
- Mapk14 (mitogen-activated protein kinase 14)
- Mapk3 (mitogen-activated protein kinase 3)
- Mapk8 (mitogen-activated protein kinase 8)
- Mapk9 (mitogen-activated protein kinase 9)
- Sin3a (SIN3 transcription regulator family member A)
- Srf (serum response factor)
- Tbp (TATA box binding protein)
- Tbpl1 (TATA box binding protein-like 1)
- Tbpl2 (TATA box binding protein like 2)
- Xiap (X-linked inhibitor of apoptosis)
